# SILVER SULFADIAZINE

Organism: Homo sapiens
Source: Harmonizome dataset DGIdb Drug Targets 2026
Set type: drug
Association: protein-drug associations by data aggregation and curation
Measurement: association by data aggregation

Genes (8):
- PKM (pyruvate kinase M1/2)
- ALOX15 (arachidonate 15-lipoxygenase)
- HPGD (15-hydroxyprostaglandin dehydrogenase)
- HSD17B10 (hydroxysteroid 17-beta dehydrogenase 10)
- CYP2C9 (cytochrome P450 family 2 subfamily C member 9)
- CYP2C19 (cytochrome P450 family 2 subfamily C member 19)
- CYP1A2 (cytochrome P450 family 1 subfamily A member 2)
- EHMT2 (euchromatic histone lysine methyltransferase 2)

Link: https://dgidb.org/results?searchType=drug&searchTerms=SILVER SULFADIAZINE
